GO term: C-type glycerophospholipase activity
Species: Rattus norvegicus
Database: Gene Ontology annotations
Description: A glycerophospholipase activity that cleaves the first phosphodiester bond between the phosphate and glycerol, producing a mono- or a diacylglycerol, depending on whether the substrate is a lysoglycerophospholipid or a glycerophospholipid.
Identifier: GO:0004629
Synonyms: C-type phospholipase activity; phospholipase C activity
Parent terms: is a glycerophospholipase activity; is a phosphoric diester hydrolase activity
Child terms with annotated genes: phosphatidylinositol-4,5-bisphosphate phospholipase C activity (17); phosphatidylcholine phospholipase C activity (4); phosphatidylinositol phospholipase C activity (7); lysophospholipase C activity (3); GPI anchor phospholipase C activity (2)
Aspect: molecular function
Evidence codes: IEA electronic annotation; IMP mutant phenotype; ISO sequence orthology; ISS sequence or structural similarity; TAS traceable author statement

Genes annotated directly (9):
- Gdpd2 (glycerophosphodiester phosphodiesterase domain containing 2): enables, ISO
- Plcb2 (phospholipase C, beta 2): enables, IMP PMID:9860142; IEA
- Plcb3 (phospholipase C beta 3): enables, TAS PMID:8454637
- Plcd1 (phospholipase C, delta 1): enables, IEA; ISO
- Plcd4 (phospholipase C, delta 4): enables, IEA
- Plce1 (phospholipase C, epsilon 1): enables, ISS; ISO
- Plcg1 (phospholipase C, gamma 1): enables, ISO
- Plch2 (phospholipase C, eta 2): enables, IEA; ISO
- Plcz1 (phospholipase C, zeta 1): enables, IEA; ISO

Further genes annotated to more specific terms (14):
- Sgms1 (sphingomyelin synthase 1)
- Plcd3 (phospholipase C, delta 3)
- Smpd1 (sphingomyelin phosphodiesterase 1)
- Plcg2 (phospholipase C, gamma 2)
- Phospho1 (phosphoethanolamine/phosphocholine phosphatase 1)
- Plch1 (phospholipase C, eta 1)
- Plcb4 (phospholipase C, beta 4)
- Gdpd4 (glycerophosphodiester phosphodiesterase domain containing 4)
- Sgms2 (sphingomyelin synthase 2)
- Plcb1 (phospholipase C beta 1)
- Ccr1 (C-C motif chemokine receptor 1)
- Plcl2 (phospholipase C-like 2)
- Plcl1 (phospholipase C-like 1)
- Ccl5 (C-C motif chemokine ligand 5)
